LINC02718
Homo sapiens, Enrichr library lncHUB lncRNA Co-Expression

Set type: genes whose expression correlates most with the named gene across public RNA-seq samples
Resource: https://amp.pharm.mssm.edu/lnchub/

Genes (100):
- AFF1 (ALF transcription elongation factor 1)
- ZNF660 (zinc finger protein 660)
- OGT (O-linked N-acetylglucosamine (GlcNAc) transferase)
- PPP1R21 (protein phosphatase 1 regulatory subunit 21)
- CATSPER2 (cation channel sperm associated 2)
- ATP8B4 (ATPase phospholipid transporting 8B4 (putative))
- ZRANB2 (zinc finger RANBP2-type containing 2)
- FAM186B (family with sequence similarity 186 member B)
- TSPAN32 (tetraspanin 32)
- GOLGA8K (golgin A8 family member K)
- TCERG1L (transcription elongation regulator 1 like)
- RTL4 (retrotransposon Gag like 4)
- BAZ2B (bromodomain adjacent to zinc finger domain 2B)
- HEMK1 (HemK methyltransferase 1, mitochondrial release factors N(5)-glutamine)
- NKTR (natural killer cell triggering receptor)
- SREK1 (splicing regulatory glutamic acid and lysine rich protein 1)
- GCSAML (germinal center associated signaling and motility like)
- C11orf21 (chromosome 11 open reading frame 21)
- GOLGA8T (golgin A8 family member T)
- LRP5L (LDL receptor related protein 5 like (pseudogene))
- FLT3 (fms related receptor tyrosine kinase 3)
- IKZF4 (IKAROS family zinc finger 4)
- FAM229A (family with sequence similarity 229 member A)
- RNPC3 (RNA binding region (RNP1, RRM) containing 3)
- C16orf54 (chromosome 16 open reading frame 54)
- FNBP4 (formin binding protein 4)
- GOLGA8O (golgin A8 family member O)
- SPN (sialophorin)
- LENG8 (leukocyte receptor cluster member 8)
- TEX52 (testis expressed 52)
- APLP2 (amyloid beta precursor like protein 2)
- ELF2 (E74 like ETS transcription factor 2)
- CARD8 (caspase recruitment domain family member 8)
- GOLGA8H (golgin A8 family member H)
- DDX17 (DEAD-box helicase 17)
- HSH2D (hematopoietic SH2 domain containing)
- GOLGA8J (golgin A8 family member J)
- ANKRD28 (ankyrin repeat domain 28)
- ZCCHC12 (zinc finger CCHC-type containing 12)
- EPM2AIP1 (EPM2A interacting protein 1)
- ARL17A (ARF like GTPase 17A)
- GOLGA8S (golgin A8 family member S)
- HHEX (hematopoietically expressed homeobox)
- ZNF75D (zinc finger protein 75D)
- TENM1 (teneurin transmembrane protein 1)
- IGSF1 (immunoglobulin superfamily member 1)
- PAN3 (poly(A) specific ribonuclease subunit PAN3)
- LUC7L3 (LUC7 like 3 pre-mRNA splicing factor)
- NFE2 (nuclear factor, erythroid 2)
- TEC (tec protein tyrosine kinase)
- TSSK3 (testis specific serine kinase 3)
- CC2D2B (coiled-coil and C2 domain containing 2B)
- TRPC5 (transient receptor potential cation channel subfamily C member 5)
- CARF (calcium responsive transcription factor)
- CCDC62 (coiled-coil domain containing 62)
- GOLGA8M (golgin A8 family member M)
- HOXA6 (homeobox A6)
- TXK (TXK tyrosine kinase)
- SNX25 (sorting nexin 25)
- LRRC37A (leucine rich repeat containing 37A)
- WDR86 (WD repeat domain 86)
- SRSF5 (serine and arginine rich splicing factor 5)
- NPIPB9 (nuclear pore complex interacting protein family member B9)
- GOLGA8B (golgin A8 family member B)
- ZNF70 (zinc finger protein 70)
- GOLGA8N (golgin A8 family member N)
- ZNF431 (zinc finger protein 431)
- BAHCC1 (BAH domain and coiled-coil containing 1)
- SLC17A5 (solute carrier family 17 member 5)
- RSRP1 (arginine and serine rich protein 1)
- RNF24 (ring finger protein 24)
- CENPC (centromere protein C)
- IRGM (immunity related GTPase M)
- DYTN (dystrotelin)
- GRIFIN (galectin-related inter-fiber protein)
- CAT (catalase)
- TTC17 (tetratricopeptide repeat domain 17)
- NXF1 (nuclear RNA export factor 1)
- ZNF493 (zinc finger protein 493)
- HNRNPH1 (heterogeneous nuclear ribonucleoprotein H1)
- FAM117A (family with sequence similarity 117 member A)
- DPY19L2 (dpy-19 like 2)
- GOLGA8A (golgin A8 family member A)
- GOLGA8R (golgin A8 family member R)
- TAS2R10 (taste 2 receptor member 10)
- LRRC37A2 (leucine rich repeat containing 37 member A2)
- ARID1B (AT-rich interaction domain 1B)
- RNF146 (ring finger protein 146)
- FTO (FTO alpha-ketoglutarate dependent dioxygenase)
- SRSF11 (serine and arginine rich splicing factor 11)
- MSI2 (musashi RNA binding protein 2)
- GOLGA8Q (golgin A8 family member Q)
- CCDC200 (coiled-coil domain containing 200)
- PNISR (PNN interacting serine and arginine rich protein)
- PLPPR3 (phospholipid phosphatase related 3)
- RXRG (retinoid X receptor gamma)
- SSBP2 (single stranded DNA binding protein 2)
- MLLT10 (MLLT10 histone lysine methyltransferase DOT1L cofactor)
- RBM5 (RNA binding motif protein 5)
- KRABD2 (KRAB domain containing 2)
